Organism: Nakaseomyces glabratus CBS 138
Source: Gene Ontology annotations
Aspect: biological process
Evidence codes: IEA electronic annotation

Genes annotated directly (2):
- CAGL0G07359g: acts upstream of or within, IEA
- CAGL0G03773g: acts upstream of or within, IEA

GO term: mitotic spindle pole body localization
A process in which a mitotic spindle pole body is transported to, or maintained in, a specific cellular location.
Identifier: GO:1990608
Synonyms: establishment and maintenance of spindle pole body localization
Parent terms: is a spindle pole body localization; is a mitotic cell cycle process
Child terms with annotated genes: mitotic spindle pole body insertion into the nuclear envelope (2)
